Organism: Homo sapiens
Source: Harmonizome dataset DISEASES Text-mining Gene-Disease Association Evidence Scores
Set type: disease
Association: gene-disease associations from automated text-mining of biomedical literature
Measurement: association by text-mining

Genes (113):
- PARVA (parvin alpha)
- SZRD1 (SUZ RNA binding domain containing 1)
- GLTP (glycolipid transfer protein)
- HSF5 (heat shock transcription factor 5)
- FOXC2 (forkhead box C2)
- PLAT (plasminogen activator, tissue type)
- F5 (coagulation factor V)
- SERPINC1 (serpin family C member 1)
- ANKLE1 (ankyrin repeat and LEM domain containing 1)
- VILL (villin like)
- SUPT20H (SPT20 homolog, SAGA complex component)
- C4A (complement C4A (Chido/Rodgers blood group))
- ICAM1 (intercellular adhesion molecule 1)
- MMP2 (matrix metallopeptidase 2)
- PLG (plasminogen)
- EVL (Enah/Vasp-like)
- GZMM (granzyme M)
- VCAM1 (vascular cell adhesion molecule 1)
- EZR (ezrin)
- SELP (selectin P)
- WAC (WW domain containing adaptor with coiled-coil)
- ITM2B (integral membrane protein 2B)
- IFT122 (intraflagellar transport 122)
- SYCP3 (synaptonemal complex protein 3)
- F3 (coagulation factor III, tissue factor)
- ITGA4 (integrin subunit alpha 4)
- NDP (norrin cystine knot growth factor NDP)
- CDO1 (cysteine dioxygenase type 1)
- MVD (mevalonate diphosphate decarboxylase)
- AMELY (amelogenin Y-linked)
- SERPINE1 (serpin family E member 1)
- AMELX (amelogenin X-linked)
- TGFB1 (transforming growth factor beta 1)
- SPAG7 (sperm associated antigen 7)
- PRKCD (protein kinase C delta)
- PTS (6-pyruvoyltetrahydropterin synthase)
- F2 (coagulation factor II, thrombin)
- PROS1 (protein S)
- CYP4A11 (cytochrome P450 family 4 subfamily A member 11)
- KNG1 (kininogen 1)
- ALYREF (Aly/REF export factor)
- CDT1 (chromatin licensing and DNA replication factor 1)
- SELE (selectin E)
- BSN (bassoon presynaptic cytomatrix protein)
- VGF (VGF nerve growth factor inducible)
- EDN1 (endothelin 1)
- CYP4F2 (cytochrome P450 family 4 subfamily F member 2)
- PTPRD (protein tyrosine phosphatase receptor type D)
- ITGAL (integrin subunit alpha L)
- DNM1 (dynamin 1)
- PNMA1 (PNMA family member 1)
- NALF2 (NALCN channel auxiliary factor 2)
- HRK (harakiri, BCL2 interacting protein)
- MMP9 (matrix metallopeptidase 9)
- FHL1 (four and a half LIM domains 1)
- MPO (myeloperoxidase)
- MMP1 (matrix metallopeptidase 1)
- ITGAM (integrin subunit alpha M)
- TNKS (tankyrase)
- CRP (C-reactive protein)
- FOXP2 (forkhead box P2)
- CYP2J2 (cytochrome P450 family 2 subfamily J member 2)
- TTR (transthyretin)
- FTL (ferritin light chain)
- FTH1 (ferritin heavy chain 1)
- CA6 (carbonic anhydrase 6)
- GRHL1 (grainyhead like transcription factor 1)
- HYLS1 (HYLS1 centriolar and ciliogenesis associated)
- SNRPD1 (small nuclear ribonucleoprotein D1 polypeptide)
- UBA52 (ubiquitin A-52 residue ribosomal protein fusion product 1)
- AMD1 (adenosylmethionine decarboxylase 1)
- GBE1 (1,4-alpha-glucan branching enzyme 1)
- VWF (von Willebrand factor)
- FN1 (fibronectin 1)
- PCLAF (PCNA clamp associated factor)
- CAMP (cathelicidin antimicrobial peptide)
- CD68 (CD68 molecule)
- PLA2G6 (phospholipase A2 group VI)
- PLAU (plasminogen activator, urokinase)
- ALB (albumin)
- SELL (selectin L)
- CRLF1 (cytokine receptor like factor 1)
- IL6 (interleukin 6)
- CYP2E1 (cytochrome P450 family 2 subfamily E member 1)
- EFS (embryonal Fyn-associated substrate)
- CLDN3 (claudin 3)
- IL1A (interleukin 1 alpha)
- FOXC1 (forkhead box C1)
- CHRFAM7A (CHRNA7 (exons 5-10) and FAM7A (exons A-E) fusion)
- MMP25 (matrix metallopeptidase 25)
- VIL1 (villin 1)
- PPIG (peptidylprolyl isomerase G)
- MUC5B (mucin 5B, oligomeric mucus/gel-forming)
- PPBP (pro-platelet basic protein)
- IL1B (interleukin 1 beta)
- LOXL1 (lysyl oxidase like 1)
- CYLD (CYLD lysine 63 deubiquitinase)
- FGF2 (fibroblast growth factor 2)
- FBN2 (fibrillin 2)
- SERPIND1 (serpin family D member 1)
- CLDN5 (claudin 5)
- CCNI (cyclin I)
- SOD2 (superoxide dismutase 2)
- CYP2A6 (cytochrome P450 family 2 subfamily A member 6)
- GLB1 (galactosidase beta 1)
- CXCL8 (C-X-C motif chemokine ligand 8)
- FUT4 (fucosyltransferase 4)
- C1S (complement C1s)
- EPHA4 (EPH receptor A4)
- PF4 (platelet factor 4)
- MMP14 (matrix metallopeptidase 14)
- TBX1 (T-box transcription factor 1)
- SERPINF2 (serpin family F member 2)

Gene list: venous insufficiency
A vein disease that is characterized by impaired flow of blood through the veins. (Human Disease Ontology, DOID_10128)
